GO term: BAT3 complex
Species: Bos taurus
Database: Gene Ontology annotations
Description: A protein complex found in mammals that transfers tail-anchored (TA) proteins from SGTA to GET3 (ASNA1/TRC4) for targeting to the endoplasmic reticulum membrane. Also chaperones polypeptides from the endoplasmic reticulum retrotranslocation machinery to the proteasome, maintaining the solubility of substrates to improve ER-associated protein degradation (ERAD). Consists of BAG6 (BAT3) and its cofactors GET4 (TRC35) and UBL4A.
Identifier: GO:0071818
Synonyms: Bag6 complex; BAG6-UBL4A-TRC35 complex
Parent terms: is a ER membrane insertion complex
Aspect: cellular component
Evidence codes: IBA biological aspect of ancestor; IEA electronic annotation; ISS sequence or structural similarity

Genes annotated directly (2):
- BAG6 (BAG cochaperone 6): part of, IEA
- GET4 (guided entry of tail-anchored proteins factor 4): part of, ISS; IBA
